Relations of Homo sapiens RFX4 in curated interaction databases, through Pathway Commons

RFX4 interacts with CCL24 (IntAct) [PMID 33179750]; CCL3L1 (IntAct) [PMID 33179750]; CCL3L3 (IntAct) [PMID 33179750]; ESR1 (HPRD) [PMID 10706293]; IFNA16 (IntAct) [PMID 33179750]; IFNA17 (IntAct) [PMID 33179750]; IFNA8 (IntAct) [PMID 33179750]; IL3 (IntAct) [PMID 33179750]; RFX2 (BioGRID/HPRD) [PMID 11682486]; RFX3 (BioGRID/HPRD) [PMID 11682486].